# nail dystrophy

Organism: Rattus norvegicus
Source: Rat Genome Database, Mammalian Phenotype annotations

the presence of misshapen or partially destroyed nail plates, fequently with keratin often accumulating between the dystrophic nail plate and nail bed; often due to trauma or infection

Genes whose perturbation gives this phenotype (1):
- Aire (autoimmune regulator): PMID:29959280

Identifier: MP:0012400
Parent terms: is a abnormal nail morphology
